autosomal recessive congenital ichthyosis 9
Rattus norvegicus, Alliance of Genome Resources disease annotations

An autosomal recessive congenital ichthyosis characterized by fine erythrodermic scales, palmoplantar hyperlinearity, thick orthohyperkeratosis, hypergranulosis, moderate acanthosis and mild alopecia that has material basis in homozygous mutation in the CERS3 gene on chromosome 15q26.

Identifier: DOID:0060718
Synonyms: ARCI9
Parent terms: is a autosomal recessive congenital ichthyosis
Evidence codes: IEA electronic annotation

Associated genes (1):
- Cers3 (ceramide synthase 3): implicated via orthology, IEA based on CERS3 (Hsa)
